# negative regulation of receptor signaling pathway via JAK-STAT

Organism: Canis lupus familiaris
Source: Gene Ontology annotations
Aspect: biological process
Evidence codes: IBA biological aspect of ancestor; IEA electronic annotation

Any process that stops, prevents, or reduces the frequency, rate or extent of a receptor signaling pathway via JAK-STAT.

Genes annotated directly (2):
- PTPN2 (protein tyrosine phosphatase non-receptor type 2): involved in, IBA; IEA
- SOCS3 (suppressor of cytokine signaling 3): involved in, IBA; IEA

Genes annotated directly: involved in, IBA (4):
- CISH (cytokine inducible SH2 containing protein)
- PIAS2 (protein inhibitor of activated STAT 2)
- A0A8I3NLZ1
- SOCS2 (suppressor of cytokine signaling 2)

Genes annotated directly: involved in, IEA (5):
- BCL3 (BCL3 transcription coactivator)
- HGS (hepatocyte growth factor-regulated tyrosine kinase substrate)
- NF2 (NF2, moesin-ezrin-radixin like (MERLIN) tumor suppressor)
- PTPRC (protein tyrosine phosphatase receptor type C)
- SH2B3 (SH2B adaptor protein 3)

Identifier: GO:0046426
Synonyms: down regulation of JAK-STAT cascade; down-regulation of JAK-STAT cascade; downregulation of JAK-STAT cascade
Parent terms: is a regulation of receptor signaling pathway via JAK-STAT; is a negative regulation of receptor signaling pathway via STAT
Regulates: negatively regulates cell surface receptor signaling pathway via JAK-STAT
